# Neoplasm

Organism: Homo sapiens
Source: Harmonizome dataset ClinVar Gene-Phenotype Associations 2025
Set type: phenotype
Association: gene-phenotype associations by crowd-sourced curation
Measurement: genetic association by literature curation

A benign or malignant tissue growth resulting from uncontrolled cell proliferation. Benign neoplastic cells resemble normal cells without exhibiting significant cytologic atypia, while malignant cells exhibit overt signs such as dysplastic features, atypical mitotic figures, necrosis, nuclear pleomorphism, and anaplasia. Representative examples of benign neoplasms include papillomas, cystadenomas, and lipomas; malignant neoplasms include carcinomas, sarcomas, lymphomas, and leukemias. (Experimental Factor Ontology, EFO_0000616)

Genes (67):
AKT1 AKT3 ALK AMER1 ASXL1 ATM BMPR1A BRCA1 BRCA2 BRIP1 CDKN2A CHEK2 CREBBP CTNNB1 DICER1 DNMT3A EGFR EGR2 ERCC2 ETV6 FGFR1 FGFR2 FGFR3 FLT3 GATA3
GNA11 GNAQ GNAS HNF1A IDH1 IDH2 JAK2 JAK3 KMT2D LZTR1 MAGI1 MAP2K1 MAX MSH2 MSH3 MSH6 MUTYH NF1 NF2 NOTCH1 NRAS PIK3CA PMS2 POLD1 POLE
PROC PTEN PTPN11 RAD50 RAD51D RB1 RUNX1 SETD1B SMAD4 SMARCA4 STAT3 STK11 TERT TGFBR2 TP53 TSC2 USP7

